Organism: Homo sapiens
Source: CellMarker 2.0
Tissue: Blood
Condition: normal

Marker genes (2):
- CCR7 (C-C motif chemokine receptor 7): experiment (PMID 28929596)
- CD45RA: experiment (PMID 28929596)

Cell type: Effector CD4+ memory T (Tem) cell, Blood
Cell Ontology: CL:0000905
Papers: Hypogammaglobulinemia in children: a warning sign to look deeply?. APMIS : acta pathologica, microbiologica, et immunologica Scandinavica 2017 (PMID 28929596)
